Gene set: DB
Species: Homo sapiens
Database: Enrichr library DepMap WG CRISPR Screens Broad CellLines 2019
Set type: genes whose CRISPR knockout reduces the fitness of a cancer cell line
Resource: https://depmap.org/

Genes (452):
MGAT1, PPIAL4G, MUS81, LIN54, FOXM1, ZNF273, TRIP13, MBNL1, WBP1L, RRAGC, GART, LYPD4, AGPAT1, ROCK1, C16orf86, YAF2, C11orf68, NAGLU, EFR3A, GATAD2A, CD37, SIRPA, TMEM127, UBE4B, RIPK3,
NUP50, ZNF69, RHOA, PTTG1, VAV1, NEK6, COA5, ALX3, CLPS, TAF6L, CDK13, MED16, RCOR2, LIN37, UMPS, TTC7A, BRD8, ZNF506, SPDYE1, TMEM69, OR7G3, EGLN2, TNN, OR7G2, RSPH10B2,
NTF4, GPR137C, RHEB, MRPL37, MINDY2, CHLSN, PHIP, IPPK, ABCG1, PRAMEF5, FAM186A, KRTAP10-9, ZNF675, MT2A, CCDC78, DNAJC5G, GNS, ZCCHC4, INO80B, ANKS6, VPS54, ZNF679, KCNK12, OGA, SIVA1,
DLST, CTXN1, CORO6, KIAA1143, IFNLR1, KRTDAP, MZF1, CMPK2, NDUFB3, PTMA, DNAJA1, H2AC7, DNAJC19, SLC2A1, BRI3, OGDH, ZNF85, CHTF18, ARHGEF5, TBP, ZBED11, E2F1, NPIPA5, DROSHA, KHDC4,
PLEKHN1, SMG8, MED13, MARCHF5, CITED2, MELTF, GFPT1, CBFA2T3, TRIM46, KIF22, TUSC2, FTH1, WASHC2C, AQP10, CCNC, ARHGAP23, CCNL2, CYP4F2, DNMT1, EP300, TMEM38A, NDUFB7, PAX5, UBE2J2, AKR7A3,
OR5AU1, LYSMD1, DDX19B, SLC4A5, TIGD1, EIF3J, OR8A1, LRRC15, MTRNR2L1, SLC1A5, OR6C6, LIMS1, P2RY6, UQCC2, H1-4, PRPF39, DNAJB11, MED24, ZNF335, ZMIZ1, COX10, SLC4A7, ODF1, MIEN1, NPIPB6,
ZNF322, SNRPB2, MBD2, CCDC144NL, TPMT, KRTAP10-1, ZNF98, RB1CC1, SCAF4, SLC7A1, CDK2AP2, DARS2, LCMT1, CSDC2, ZC3H11A, ACTR5, RPS10, SLC35G6, ATP1B3, SAMD4A, SLC38A1, DYRK1A, PAICS, DGCR8, CLCC1,
UQCC1, CYP4F11, TOX, MOK, CCDC74B, HES2, ATMIN, EBF1, UAP1, IRF8, HIF1AN, NFKB2, MAPK14, NISCH, PEX1, EED, MRPS28, ENDOG, TBC1D29P, BORCS8, WASHC3, ZNF714, ZNF33B, ZNF254, NDUFB9,
GCNT2, GCLM, H2BC10, STK11, CDRT15P3, SUPT20H, WDR59, USP17L5, ZNF100, CCDC71L, TRNAU1AP, GLMP, PFKL, HMBS, ASF1A, IGSF3, SSB, ANKRD52, MAP2K7, YJEFN3, TRIM37, PFAS, C1QTNF1, SYNPO2L, GTSE1,
OR4N2, LTBP3, NMNAT1, H2AC14, SHLD1, VPS39, SLC25A22, MYO18A, NUP58, ABCB10, SDHAF1, ECT2L, LAMTOR1, POTEJ, RNASEH2A, MTSS1, B4GALT3, MDP1, SLC6A6, RBM23, RPUSD4, HCRTR1, HNRNPA1L2, SYVN1, EFR3B,
SYT15, H2BC3, FLVCR1, GOLGA8M, CBFB, CCND3, TMX1, CEP68, MICOS13, SH3GL1, DIPK1A, LEO1, ESPN, CS, TADA2B, COX4I1, MAP3K12, CDK4, MEN1, COXFA4, GOLGA6L10, LTB4R2, UQCC3, PPIAL4D, VPS26A,
ARHGAP1, BPTF, OR4C11, ATP6V0D1, CHKA, TRMT10C, DERL2, CDC20B, ZDHHC24, GLS, TMEM41B, FBXO28, SLC12A4, LPAR2, ZNF24, MED25, DHRS7B, TCF12, FBXO7, KRTAP10-8, PMM2, MBD3L2, ZNF638, AGO2, CUL7,
SRM, COIL, DMXL1, FSAF1, TMEM240, SLC20A2, FPGS, MEF2B, KMT2A, FBN3, RFK, OAS3, CARM1, SLC16A1, COX11, SUZ12, WDTC1, ENSA, LRCH4, ZNF816, GNPNAT1, METTL23, ADSS2, NCOA4, SMARCA4,
ZNF133, PCNX3, PTP4A2, ASNS, POU2F2, TAF12, SP1, OVCA2, RAB10, OR7D4, WDR83OS, CCDC144A, BTAF1, SLIRP, RAB21, GPR137, TPTE2, H3C11, GSTP1, OAZ1, TADA1, POU2AF1, GPRIN2, MED15, MTF1,
HNRNPF, ADCY3, ZNF91, COX16, EPSTI1, FAM161B, ME2, UXS1, CEPT1, CD2BP2, XRCC1, CALCB, MICB, OR4D9, CASTOR3P, ARID2, DAZAP1, LLPH, MEAF6, FAHD2B, CLEC18B, ARMC5, SCN1B, BCL2, EAPP,
WDR48, MMACHC, ZBTB7A, PSG8, OR8I2, TOX4, FAM89B, LIN52, MED23, TAF5L, IRF2BPL, GPAT2, CHAMP1, LARP4, ATP23, NFKBIA, HOMER3, TYW1B, HNRNPA0, MT1G, ELOA, TSC2, FNIP1, ST20, RRAGA,
ZEB1, BATF2, CYFIP1, PRODH, BOLA2, CCNT1, JTB, CARNS1, STT3B, ZNF728, PSPC1, POLQ, RAB4A, PRR22, TCF3, CMIP, INS, KRT17, CCDC182, ARF1, H2AC18, MAP2K2, EZH2, LCE1E, SPI1,
TRIM49C, KRT18, CEP350, UPK2, ELOF1, ANTXRL, TBC1D28, POTEI, C18orf32, ITSN2, MRPL1, FCGR1BP, STEAP2, TLCD1, GGT1, GOLGA6L6, SLC31A1, TEAD3, MRPL51, SAA1, ZC3H7B, AHCYL1, NPIPB5, EIF5AL1, PRAMEF17,
CDCA3, FDFT1
